Disease: tetralogy of Fallot
Species: Xenopus tropicalis
Database: Alliance of Genome Resources disease annotations
Description: A combination of congenital heart defects consisting of four key features including VENTRICULAR SEPTAL DEFECTS; PULMONARY STENOSIS; RIGHT VENTRICULAR HYPERTROPHY; and a dextro-positioned AORTA. In this condition, blood from both ventricles (oxygen-rich and oxygen-poor) is pumped into the body often causing CYANOSIS.
Identifier: DOID:6419
Synonyms: Fallot's tetralogy; Fallot tetralogy; TOF; Ventricular septal defect with pulmonary stenosis or atresia, dextraposition of aorta, and hypertrophy of right ventricle
Parent terms: is a ventricular septal defect; is a pulmonary valve stenosis; is a Right Ventricular Hypertrophy; is a Overriding Aorta
Evidence codes: IEA electronic annotation

Associated genes (29):
- bmp10 (bone morphogenetic protein 10): implicated via orthology, IEA based on Bmp10 (Mmu)
- cited2 (Cbp/p300-interacting transactivator, with Glu/Asp rich carboxy-terminal domain, 2): implicated via orthology, IEA based on Cited2 (Mmu)
- cripto.2 (EGF-CFC family member gene 2): implicated via orthology, IEA based on CFC1B (Hsa)
- dnah5 (dynein axonemal heavy chain 5): implicated via orthology, IEA based on Dnah5 (Mmu)
- dock1 (dedicator of cytokinesis 1): implicated via orthology, IEA based on Dock1 (Mmu)
- fgf8 (fibroblast growth factor 8): implicated via orthology, IEA based on Fgf8 (Mmu)
- flt4 (fms related tyrosine kinase 4): implicated via orthology, IEA based on FLT4 (Hsa)
- gata4 (GATA binding protein 4): implicated via orthology, IEA based on GATA4 (Hsa)
- gata5 (GATA binding protein 5): implicated via orthology, IEA based on GATA5 (Hsa)
- gata6 (GATA binding protein 6): implicated via orthology, IEA based on GATA6 (Hsa)
- gja1 (gap junction protein alpha 1): marker via orthology, IEA based on GJA1 (Hsa)
- gja5 (gap junction protein alpha 5): implicated via orthology, IEA based on GJA5 (Hsa), Gja5 (Mmu)
- hey2 (hes related family bHLH transcription factor with YRPW motif 2): implicated via orthology, IEA based on Hey2 (Mmu)
- hira (histone cell cycle regulator): marker via orthology, IEA based on HIRA (Hsa)
- invs (inversin): implicated via orthology, IEA based on Invs (Mmu)
- jag1 (jagged 1): implicated via orthology, IEA based on JAG1 (Hsa)
- mks1 (Meckel syndrome, type 1): implicated via orthology, IEA based on Mks1 (Mmu)
- mthfd1 (methylenetetrahydrofolate dehydrogenase (NADP+ dependent) 1, methenyltetrahydrofolate cyclohydrolase, formyltetrahydrofolate synthetase): implicated via orthology, IEA based on MTHFD1 (Hsa)
- mthfr (methylenetetrahydrofolate reductase (NAD(P)H)): implicated via orthology, IEA based on MTHFR (Hsa)
- nkx2-5 (NK2 homeobox 5): implicated via orthology, IEA based on NKX2-5 (Hsa), Nkx2-5 (Mmu)
- nrp1 (neuropilin 1): implicated via orthology, IEA based on NRP1 (Hsa)
- ntf3 (neurotrophin 3): implicated via orthology, IEA based on Ntf3 (Mmu)
- phc1 (polyhomeotic homolog 1): implicated via orthology, IEA based on Phc1 (Mmu)
- popdc1 (popeye domain cAMP effector 1): implicated via orthology, IEA based on popdc1 (Dre)
- ptpn11 (protein tyrosine phosphatase, non-receptor type 11): implicated via orthology, IEA based on PTPN11 (Hsa)
- tbx1 (T-box 1): implicated via orthology, IEA based on TBX1 (Hsa)
- tbx20 (T-box 20): marker via orthology, IEA based on TBX20 (Hsa)
- tdgf1.3 (teratocarcinoma-derived growth factor 1): implicated via orthology, IEA based on CFC1B (Hsa)
- zfpm2 (zinc finger protein, FOG family member 2): implicated via orthology, IEA based on ZFPM2 (Hsa), Zfpm2 (Mmu)
